positive regulation of protein localization to cell cortex
Macaca mulatta, Gene Ontology annotations

Any process that activates or increases the frequency, rate or extent of protein localization to cell cortex.

Identifier: GO:1904778
Synonyms: positive regulation of protein localisation to cell cortex; up regulation of protein localisation to cell cortex; up regulation of protein localization to cell cortex; up-regulation of protein localisation to cell cortex; up-regulation of protein localization to cell cortex; upregulation of protein localisation to cell cortex
Parent terms: is a positive regulation of protein localization to cell periphery; is a regulation of protein localization to cell cortex
Regulates: positively regulates protein localization to cell cortex
Aspect: biological process
Evidence codes: IEA electronic annotation

Genes annotated directly: involved in, IEA (5):
EPB41, NUMA1, EPB41L2, GNAI1, GPSM2
